Organism: Homo sapiens
Source: Rat Genome Database disease ontology annotations
Evidence codes: IAGP association of genotype and phenotype

Genes annotated directly (1):
- TMEM70 (transmembrane protein 70): IAGP from ClinVar PMID:18953340

Further genes annotated to more specific terms (9):
- ATP6V0A4 (ATPase H+ transporting V0 subunit a4)
- ATPAF2
- MT-ND5 (mitochondrially encoded NADH dehydrogenase 5)
- ATP5PO (ATP synthase peripheral stalk subunit OSCP)
- ATP5MK (ATP synthase membrane subunit k)
- ATP5F1E (ATP synthase F1 subunit epsilon)
- ATP5F1D (ATP synthase F1 subunit delta)
- MT-ATP6 (mitochondrially encoded ATP synthase 6)
- ATP5F1A (ATP synthase F1 subunit alpha)

Disease: mitochondrial complex V (ATP synthase) deficiency
A mitochondrial metabolism disease characterized by impaired function of one or more of the proteins making up the mitochondrial proton-transporting ATP synthase complex.
Identifier: DOID:0111143
Parent terms: is a mitochondrial metabolism disease
Child terms with annotated genes: mitochondrial complex V (ATP synthase) deficiency nuclear type 1 (1); mitochondrial complex V (ATP synthase) deficiency nuclear type 2 (1); mitochondrial complex V (ATP synthase) deficiency nuclear type 3 (2); mitochondrial complex V (ATP synthase) deficiency nuclear type 4 (1); mitochondrial complex V (ATP synthase) deficiency nuclear type 5 (2); mitochondrial complex V (ATP synthase) deficiency nuclear type 7 (1); mitochondrial complex V (ATP synthase) deficiency mitochondrial type 1 (1); mitochondrial complex V (ATP synthase) deficiency nuclear type 6 (1)
